Organism: Caenorhabditis elegans
Source: WormBase phenotype annotations

Genes whose perturbation gives this phenotype (52):
- ssl-1 (Helicase ssl-1): (RNAi) WBPaper00026635
- snpc-4 (snRNA-activating protein complex subunit 4 homolog): (RNAi) WBPaper00026635
- unc-89 (Muscle M-line assembly protein unc-89): (RNAi) WBPaper00026635
- srr-10 (Serpentine Receptor, class R): (RNAi) WBPaper00026635
- appg-1 (Activated in Blocked Unfolded protein response;Cysteine rich repeat-containing domain protein): (RNAi) WBPaper00026635
- ribo-1 (Dolichyl-diphosphooligosaccharide--protein glycosyltransferase subunit 1): (RNAi) WBPaper00026635
- F44E5.1 (ATP synthase subunit e, mitochondrial): (RNAi) WBPaper00026635
- eat-6 (Sodium/potassium-transporting ATPase subunit alpha): (allele) WBPaper00031996
- ifa-1 (Intermediate filament protein A;Intermediate filament protein ifa-1): (RNAi) WBPaper00026635
- dbl-1 (Protein dbl-1): (allele) WBPaper00034730
- mca-3 (Calcium-transporting ATPase): (RNAi) WBPaper00026635
- col-51 (Nematode cuticle collagen N-terminal domain-containing protein): (RNAi) WBPaper00026635
- ccr-4 (poly(A)-specific ribonuclease): (RNAi) WBPaper00026635
- sra-3 (Serpentine receptor class alpha-3): (RNAi) WBPaper00026635
- ant-1.1 (ADP/ATP translocase): (RNAi) WBPaper00026635
- lotr-1 (HTH OST-type domain-containing protein): (RNAi) WBPaper00026635
- cdc-48.1 (Transitional endoplasmic reticulum ATPase homolog 1): (RNAi) WBPaper00026635
- tnt-2 (Troponin T): (RNAi) WBPaper00026635
- tax-6 (Serine/threonine-protein phosphatase 2B catalytic subunit): (RNAi) WBPaper00026635
- K01D12.7 (DNA-binding protein): (RNAi) WBPaper00026635
- T20B12.3 (nucleolar complex associated 4): (RNAi) WBPaper00026635
- bus-8B (Alpha-1,3/1,6-mannosyltransferase ALG2): (allele) WBPaper00031667
- mltn-5 (MLt-TeN (mlt-10) related): (RNAi) WBPaper00026635
- mup-2 (Troponin T): (RNAi) WBPaper00026635
- Y48G1C.8 (DUF7747 domain-containing protein): (RNAi) WBPaper00026635
- glr-9 (Solute-binding protein family 3/N-terminal domain-containing protein): (RNAi) WBPaper00026635
- cpsf-1 (Cleavage/polyadenylation specificity factor A subunit C-terminal domain-containing protein;putative cleavage and polyadenylation specificity factor subunit 1): (RNAi) WBPaper00026635
- wrm-1 (Armadillo repeat-containing protein wrm-1): (RNAi) WBPaper00026635
- sma-6 (Serine/threonine-protein kinase receptor sma-6): (allele) WBPaper00034730
- let-2 (Collagen alpha-2(IV) chain): (RNAi) WBPaper00026635
- mca-2 (Calcium-transporting ATPase): (RNAi) WBPaper00026635
- vit-6 (Vitellogenin-6): (RNAi) WBPaper00026635
- ant-1.3 (ADP/ATP translocase): (RNAi) WBPaper00026635
- C06A1.9 (ncRNA): (RNAi) WBPaper00026635
- hsp-3 (Heat shock 70 kDa protein C): (RNAi) WBPaper00026635
- T04F3.1 (Aminotransferase class I/classII large domain-containing protein): (RNAi) WBPaper00026635
- best-24 (Bestrophin homolog 24): (RNAi) WBPaper00026635
- bus-8A (Ovule protein): (allele) WBPaper00031667
- unc-87 (Protein unc-87): (RNAi) WBPaper00026635
- C05C9.1 (BPI2 domain-containing protein): (RNAi) WBPaper00026635
- patr-1 (Protein PAT1 homolog 1): (RNAi) WBPaper00026635
- met-1 (Histone-lysine N-methyltransferase): (RNAi) WBPaper00026635
- exc-12 (Protein PNS1): (RNAi) WBPaper00026635
- F33E11.3 (Protein phosphatase 1 regulatory subunit 21 N-terminal domain-containing protein): (RNAi) WBPaper00026635
- ptr-14 (SSD domain-containing protein): (RNAi) WBPaper00026635
- kin-20 (Casein kinase I isoform delta): (RNAi) WBPaper00026635
- pgp-12 (P-GlycoProtein related): (RNAi) WBPaper00026635
- mltn-3 (MLt-TeN (mlt-10) related): (RNAi) WBPaper00026635
- tufm-1 (Elongation factor Tu, mitochondrial): (RNAi) WBPaper00026635
- catp-6 (Cation-transporting ATPase 13A3;Cation-transporting P-type ATPase N-terminal domain-containing protein;putative cation-transporting ATPase catp-6): (RNAi) WBPaper00026635
- mlt-11 (Papilin): (RNAi) WBPaper00026635
- K01D12.15 (DNA-binding protein): (RNAi) WBPaper00026635

Phenotype: nicotine hypersensitive
Animals respond to nicotine at lower concentrations or shorter exposure compared to control. Nicotine is a cholinergic agonist.
Identifier: WBPhenotype:0001202
Parent terms: is a nicotine response variant; is a cholinergic agonist hypersensitive; is a chemical hypersensitive
